GO term: retina layer formation
Species: Canis lupus familiaris
Database: Gene Ontology annotations
Description: The process in which the vertebrate retina is organized into three laminae: the outer nuclear layer (ONL), which contains photoreceptor nuclei; the inner nuclear layer (INL), which contains amacrine, bipolar and horizontal cells; and the retinal ganglion cell (RGC) layer. Between the inner and outer nuclear layers, the outer plexiform layer (OPL) contains connections between the photoreceptors and bipolar and horizontal cells. The inner plexiform layer (IPL) is positioned between the INL and the ganglion cell layer and contains the dendrites of RGCs and processes of bipolar and amacrine cells. Spanning all layers of the retina are the radially oriented Mueller glia.
Identifier: GO:0010842
Synonyms: retinal lamination; retinal layer formation
Parent terms: is a anatomical structure formation involved in morphogenesis; part of neural retina development; part of retina morphogenesis in camera-type eye
Aspect: biological process
Evidence codes: IBA biological aspect of ancestor; IEA electronic annotation

Genes annotated directly (2):
- RDH13 (retinol dehydrogenase 13): involved in, IBA
- RS1 (retinoschisin 1): involved in, IBA

Genes annotated directly: involved in, IEA (6):
LHX1 HIPK2 TFAP2B CALB1 PTF1A SDK2
